# (2E)-enoyl-CoA hydratase activity

Organism: Macaca mulatta
Source: Gene Ontology annotations
Aspect: molecular function
Evidence codes: IEA electronic annotation

Catalysis of the reaction: a (3R)-3-hydroxyacyl-CoA = a (2E)-enoyl-CoA + H2O.

Genes annotated directly: enables, IEA (5):
HACD1, HACD2, HACD3, HACD4, HSD17B4

Identifier: GO:0080023
Synonyms: (3R)-3-hydroxyacyl-CoA dehydratase activity; 3R-hydroxyacyl-CoA dehydratase activity
Parent terms: is a 3-hydroxyacyl-CoA dehydratase activity
Child terms with annotated genes: very-long-chain (3R)-3-hydroxyacyl-CoA dehydratase activity (4)
